Transcription factor: ZBTB17 (zinc finger and BTB domain containing 17)
Species: Homo sapiens
Database: ChEA3 tissue library, other lower GI
Content: genes co-expressed with the factor in samples of this tissue

Co-expressed genes (300):
MBD3, OAZ1, RHOC, ERCC2, NDUFV1, RAB5C, SEC13, BAX, RNPS1, STARD3, DNPEP, BRAT1, SAT2, STX4, CTDSP1, ARAF, RHOT2, FAAP100, RAB11B, CFL1, MLF2, HACL2, FKBP8, UCKL1, ARHGDIA,
BABAM1, PRDX2, PUF60, HPS1, FZR1, TAX1BP3, CXXC1, GNL1, PPP6R1, ATP6V0D1, RAD23A, PRR5, FASTKD4, SLC25A6, ARFGAP1, MAF1, KLHDC3, UBXN6, UBAC1, MAP2K2, TRIR, R3HCC1, PRCC, STX10, ACTR1B,
MDH2, AKR1A1, BAG6, USP20, EEF1D, USF2, SGTA, RARA, CHMP1A, AP5Z1, RBCK1, PLEKHJ1, BOK, ATF4, SCAF1, GTPBP6, GSTK1, PYCARD, FBLIM1, PRKCSH, PGLS, IKBKG, CSK, AUP1, CASKIN2,
UBB, SERPINB6, ORMDL3, DCTN2, RPL18A, CDC42EP2, MED15, SMARCB1, LMF2, TMEM259, PTMS, TRAF7, INTS11, DHX30, PRMT1, LGALS3BP, OTUD5, HMG20B, MRPL28, TUFM, PSMD13, TP53I13, INTS15, RPS6KA4, OGFR,
GAS6, MANBAL, GSDMD, RPL13A, BTBD2, SH3GL1, PNPLA6, LHPP, CDIPT, BRMS1, ZBTB48, CD99, EIF4EBP1, ARPC1A, TP53I3, SIRT6, SCRN2, SMPD4, TPI1, RPS11, FARSA, ECSIT, PDLIM1, NELFB, CISD3,
NFKBIL1, AP2M1, SLC41A3, MGRN1, PSKH1, C11orf24, TXN2, SCYL1, SLC66A1, CDC37, PTPA, VEGFB, TCIRG1, PML, CAPZB, DAPK3, INTS1, UQCRC1, DDX54, HNRNPAB, MLST8, RNF40, B4GALT7, NDOR1, BCAR1,
TAB1, DHRS4, PEF1, DPP3, STK25, EGLN2, HGS, MAEA, DUS1L, MYO1C, IDH3B, TNIP2, SLC25A22, CHCHD2, PGAM1, PEX6, MEPCE, GIT1, RPS25, PCIF1, NDUFS2, SLC25A42, VPS51, JTB, PSME2,
FASTK, DIABLO, PDHA1, ARHGAP1, GGT7, IQSEC2, PPP4C, BAK1, GUK1, ERGIC3, SF3B5, APEX1, RNF167, PTGES2, NSMF, TSC22D4, WBP2, CPSF1, KAT5, NPEPL1, CD2BP2, RIC8A, MYL5, ATP13A1, OXA1L,
MAPK12, UROD, HSPB1, WDR45, CDIP1, POLR2E, MTG1, YIF1A, PPP1CA, IFRD2, NOP53, SPSB3, RANBP3, PTOV1, DDAH2, ZFTRAF1, NT5DC2, TESK1, NRBP1, ARFRP1, UBXN1, NECAB3, TRABD, PRKACA, DNAJB12,
HS1BP3, ERF, AAR2, NECTIN2, ARF1, ATG9A, PEBP1, MAD1L1, PPAN, RPS19BP1, CSNK2B, RNH1, AP2A1, ABHD14B, ARF5, MXD4, MCRIP1, NADK, NCLN, TMEM129, CSNK1G2, SGSM3, BAP1, SLC39A1, RABEP2,
STOML2, SF3A2, PTPN23, ZNF703, CARM1, TMEM120A, EIF3I, RPL29, SEMA6C, FIBP, QARS, PPP1R12C, SYMPK, FUOM, CTDP1, PLEKHM2, DDX56, PTDSS2, PES1, UBE2I, TMEM256-PLSCR3, TIMM44, RASSF1, ZNF768, POR,
TMED9, RPL12, TSR3, UNC45A, TRIP6, EIF4H, DGCR2, SCAMP3, SORBS3, FAM32A, KCTD17, CHERP, DOHH, EIF3G, SSR2, TSEN34, PAF1, ALDOC, RPL19, MAN1B1, TBC1D13, RPS20, RPS14, NR1H2, MDK
